# MP_SKELETAL_MUSCLE_FIBROSIS

Organism: Mus musculus
Source: MSigDB 2026.2.Mm, Mammalian Phenotype Ontology

formation of fibrous tissue within skeletal muscle as a result of repair or a reactive process

Members (28):
Large1, Gt(ROSA)26Sor, Vcp, Dmd, Sgcd, Mmp14, Cebpb, Cryab, Dnajb4, Mustn1, Col6a3, Sgcg, Barx2, Col6a1, Pax7, Syt7, Ighmbp2, Myf5, Sgca, Mbnl2, Zfp106, Lmna, Lama2, Fkrp, Des,
Ifng, Dysf, Stim1

Exact source: MP:0009419
